Organism: Caenorhabditis elegans
Source: Alliance of Genome Resources disease annotations
Evidence codes: IEA electronic annotation

Associated genes (2):
- cam-1 (Tyrosine-protein kinase receptor cam-1): implicated via orthology, IEA based on ROR2 (Hsa), Ror2 (Mmu)
- prkl-1 (LIM zinc-binding domain-containing protein): implicated via orthology, IEA based on Prickle1 (Mmu)

Disease: autosomal recessive Robinow syndrome
A Robinow syndrome characterized by autosomal recessive inheritance of severe skeletal dysplasia characterized by dysmorphic facial features, including frontal bossing, hypertelorism, and broad nose, short-limbed dwarfism, vertebral segmentation, and genital hypoplasia that has material basis in homozygous or compound heterozygous mutations in the ROR2 gene on chromosome 9q22.
Identifier: DOID:0060764
Synonyms: costovertebral segmentation defect-mesomelia syndrome; COSTOVERTEBRAL SEGMENTATION DEFECT WITH MESOMELIA; RRS
Parent terms: is a autosomal recessive disease; is a Robinow syndrome; is a Maxillofacial Abnormalities
